# seeking

Organism: Homo sapiens
Source: Harmonizome dataset GeneRIF Biological Term Annotations
Set type: biological term
Association: gene-biological term associations from literature-supported statements describing functions of genes
Measurement: association by literature curation

Genes (28):
OXTR, DRD2, SLC6A2, ALDH2, COMT, ABLIM1, DRD4, EGF, CRHR1, HTR2A, PPARA, GALR1, TH, TPH1, BRCA2, GCH1, CSTB, MAOA, BDNF, CHRNB3, GRM2, DRD3, PPP1R1B, APOH, SLC6A4,
WFS1, BRCA1, HTR2B
